abnormal spongiotrophoblast cell morphology
Mus musculus (genes given as human orthologs), Harmonizome dataset MPO Gene-Phenotype Associations

any structural anomaly of a trophoblast cell that arises in the junctional zone of the placenta (Mammalian Phenotype Ontology, MP_0008959)

Link: http://www.informatics.jax.org/searches/Phat.cgi?id=MP:0008959
Set type: phenotype
Association: gene-phenotype associations from phenotyping studies of knockout mice
Measurement: association by various assays depending on phenotype

Genes (8):
ASCL2, SP3, NCOA6, ELAVL1, PEG10, SOCS3, HAND1, ALKBH1
